GO term: COPI-coated vesicle membrane
Species: Sus scrofa
Database: Gene Ontology annotations
Description: The lipid bilayer surrounding a COPI-coated vesicle.
Identifier: GO:0030663
Synonyms: COPI coated vesicle membrane
Parent terms: is a Golgi-associated vesicle membrane; is a coated vesicle membrane; part of COPI-coated vesicle
Child terms with annotated genes: COPI vesicle coat (13)
Aspect: cellular component
Evidence codes: IEA electronic annotation

Genes annotated directly (2):
- KDELR1 (KDEL endoplasmic reticulum protein retention receptor 1): colocalizes with, IEA | located in, IEA
- KDELR2 (KDEL endoplasmic reticulum protein retention receptor 2): colocalizes with, IEA | located in, IEA

Genes annotated directly: located in, IEA (12):
COPZ2, COPB1, ARCN1, COPE, COPA, TMED7, COPB2, COPZ1, KDELR3, COPG1, COPG2, VMA12

Further genes annotated to more specific terms (4):
SCYL1, DIPK2A, DAW1, TMED3
